Relations of Homo sapiens ZNF577 in curated interaction databases, through Pathway Commons

ZNF577 interacts with CHAC2 (BioGRID) [PMID 33961781]; DDI2 (BioGRID) [PMID 33961781]; HNF4A (BIND) [PMID 14988562]; LDHD (BioGRID) [PMID 33961781]; LYN (BioGRID) [PMID 23503679]; MAPKAPK5 (BioGRID) [PMID 33961781]; PCNA (IntAct) [PMID 26030842].